Phenotype: Elevated circulating CK-MB concentration
Species: Homo sapiens
Database: Human Phenotype Ontology gene annotations
Description: The concentration of CK-MB (= creatine kinase MB) in the blood circulation is above the upper limit of normal.
Identifier: HP:0032232
Synonyms: Increased circulating CK MB isoform
Parent terms: is a Abnormal circulating creatine kinase activity

Genes with this phenotype in their diseases (6):
- FHL1 (four and a half LIM domains 1): Uruguay faciocardiomusculoskeletal syndrome (OMIM:300280, 1/3)
- PACSIN3 (protein kinase C and casein kinase substrate in neurons 3): congenital myopathy 27 (OMIM:621343, 1/1)
- DMD (dystrophin): dilated cardiomyopathy 3B (OMIM:302045, 4/4)
- SLC30A9 (solute carrier family 30 member 9): psychomotor regression-oculomotor apraxia-movement disorder-nephropathy syndrome (OMIM:617595, 1/1)
- GAA (alpha glucosidase): glycogen storage disease II (OMIM:232300, 1/1)
- DSG2 (desmoglein 2): arrhythmogenic right ventricular dysplasia 10 (OMIM:610193, 1/8)
